Organism: Bos taurus
Source: Gene Ontology annotations
Aspect: molecular function
Evidence codes: IEA electronic annotation

Genes annotated directly (1):
- LCMT1 (leucine carboxyl methyltransferase 1): enables, IEA

Further genes annotated to more specific terms (1):
ICMT

GO term: protein C-terminal carboxyl O-methyltransferase activity
Catalysis of the transfer of a methyl group to the oxygen atom of a carboxyl group at the C-terminal of a protein.
Identifier: GO:0003880
Synonyms: C-terminal protein carboxyl methyltransferase activity
Parent terms: is a protein carboxyl O-methyltransferase activity
Child terms with annotated genes: protein C-terminal S-isoprenylcysteine carboxyl O-methyltransferase activity (1); protein C-terminal leucine carboxyl O-methyltransferase activity (1)
